Low self-esteem
Homo sapiens, Human Phenotype Ontology gene annotations

Persistent, excessively negative, and critical thoughts of one's personal abilities, attributes, or any feature related to the self and self-attitude. The affected individual believes they are a lesser being compared to others in their social peer group.

Identifier: HP:0031469
Synonyms: Worthlessness
Parent terms: is a Cognitive distortion

Genes with this phenotype in their diseases (11):
- FMO3 (flavin containing dimethylaniline monoxygenase 3): Severe primary trimethylaminuria (ORPHA:468726, frequent)
- CACNA1H (calcium voltage-gated channel subunit alpha1 H): Childhood absence epilepsy (ORPHA:64280, occasional)
- TAF11 (TATA-box binding protein associated factor 11): Isolated cleft lip (ORPHA:199302, occasional)
- TP63 (tumor protein p63): Isolated cleft lip (ORPHA:199302, occasional)
- NECTIN1 (nectin cell adhesion molecule 1): Isolated cleft lip (ORPHA:199302, occasional)
- GABRA1 (gamma-aminobutyric acid type A receptor subunit alpha1): Childhood absence epilepsy (ORPHA:64280, occasional)
- MSX1 (msh homeobox 1): Isolated cleft lip (ORPHA:199302, occasional)
- GABRB3 (gamma-aminobutyric acid type A receptor subunit beta3): Childhood absence epilepsy (ORPHA:64280, occasional)
- IRF6 (interferon regulatory factor 6): Isolated cleft lip (ORPHA:199302, occasional)
- JRK (Jrk helix-turn-helix protein): Childhood absence epilepsy (ORPHA:64280, occasional)
- GABRG2 (gamma-aminobutyric acid type A receptor subunit gamma2): Childhood absence epilepsy (ORPHA:64280, occasional)
